# cfa-miR-411

Organism: Canis lupus familiaris
Source: miRDB v6.0
Method: targets predicted by MirTarget, scored from 50 to 100; a score above 80 is most likely real

Predicted targets, score 80 to 90 (21):
TGDS, TGFBR2, SCEL, CCDC88A, SEC22C, TAOK1, PSMA3, SNX13, API5, NSA2, PLN, FBXL3, FABP4, USP32, ARIH1, TECPR2, ISM1, NDUFB5, ZBTB6, HYLS1, CPEB4

Predicted targets, score 90 to 100 (8):
ATL1 EIF5 IL33 LRRC57 MBNL2 NIBAN1 TMPRSS4 TXNDC2

Transcript models since retired from RefSeq, score 80 or more (35):
XM_005626370, XM_005635592, XM_005635783, XM_005635784, XM_014106296, XM_014106297, XM_014106298, XM_014106672, XM_014106673, XM_014106674, XM_014107390, XM_014107537, XM_014107538, XM_014107539, XM_014107540, XM_014108704, XM_014109601, XM_014109897, XM_014110582, XM_014113506, XM_014113510, XM_014113513, XM_014114386, XM_014116918, XM_014117460,
XM_014117535, XM_014118519, XM_014119287, XM_014119290, XM_014119293, XM_534592, XM_536680, XM_539311, XM_545481, XM_861280
